Disease: Generalized joint laxity
Species: Homo sapiens
Database: DisGeNET, all sources
UMLS: C1836308
Class: Finding

Score 0.1 to 0.3 (44):
- ATP6V1A (ATPase H+ transporting V1 subunit A)
- ATP6V1E1 (ATPase H+ transporting V1 subunit E1)
- SERPINH1 (serpin family H member 1)
- COL2A1 (collagen type II alpha 1 chain)
- COL5A1 (collagen type V alpha 1 chain)
- COL5A2 (collagen type V alpha 2 chain)
- COMP (cartilage oligomeric matrix protein)
- DUSP6 (dual specificity phosphatase 6)
- FGF8 (fibroblast growth factor 8)
- FGFR1 (fibroblast growth factor receptor 1)
- FGFR3 (fibroblast growth factor receptor 3)
- GNRH1 (gonadotropin releasing hormone 1)
- GNRHR (gonadotropin releasing hormone receptor)
- ANOS1 (anosmin 1)
- KCNMA1 (potassium calcium-activated channel subfamily M alpha 1)
- KISS1 (KiSS-1 metastasis suppressor)
- PEX1 (peroxisomal biogenesis factor 1)
- PLOD1 (procollagen-lysine,2-oxoglutarate 5-dioxygenase 1)
- PURA (purine rich element binding protein A)
- ALDH18A1 (aldehyde dehydrogenase 18 family member A1)
- SCN8A (sodium voltage-gated channel alpha subunit 8)
- TAC3 (tachykinin precursor 3)
- TACR3 (tachykinin receptor 3)
- FGF17 (fibroblast growth factor 17)
- AP4M1 (adaptor related protein complex 4 subunit mu 1)
- LONP1 (lon peptidase 1, mitochondrial)
- HS6ST1 (heparan sulfate 6-O-sulfotransferase 1)
- MED12 (mediator complex subunit 12)
- AP4B1 (adaptor related protein complex 4 subunit beta 1)
- AP4S1 (adaptor related protein complex 4 subunit sigma 1)
- AP4E1 (adaptor related protein complex 4 subunit epsilon 1)
- ATP6V0A2 (ATPase H+ transporting V0 subunit a2)
- NSMF (NMDA receptor synaptonuclear signaling and neuronal migration factor)
- MSTO1 (misato mitochondrial distribution and morphology regulator 1)
- CHD7 (chromodomain helicase DNA binding protein 7)
- WDR11 (WD repeat domain 11)
- MCTP2 (multiple C2 and transmembrane domain containing 2)
- PROK2 (prokineticin 2)
- SPRY4 (sprouty RTK signaling antagonist 4)
- KISS1R (KISS1 receptor)
- CHST14 (carbohydrate sulfotransferase 14)
- PROKR2 (prokineticin receptor 2)
- VPS13B (vacuolar protein sorting 13 homolog B)
- KCNMA1-AS1 (KCNMA1 antisense RNA 1)
